Compound: Y-27632
Species: Homo sapiens
Database: Probes & Drugs

Targets (13):
- CYP3A4 (cytochrome P450 family 3 subfamily A member 4): biochemical pActivity 4.8
- LRRK2 (leucine rich repeat kinase 2): biochemical pActivity 5.64
- RPS6KA5 (ribosomal protein S6 kinase A5): cellular pActivity 5.08
- CCL2 (C-C motif chemokine ligand 2): cellular pActivity 5.58
- HTT (huntingtin): biochemical pActivity 5.3
- ROCK2 (Rho associated coiled-coil containing protein kinase 2): inhibitor; biochemical pActivity 6.9; cellular pActivity 6.84
- ALOX15 (arachidonate 15-lipoxygenase): biochemical pActivity 4.6
- F2 (coagulation factor II, thrombin): inhibitor
- PRKCE (protein kinase C epsilon): inhibitor; biochemical pActivity 6.47
- LMNA (lamin A/C): biochemical pActivity 5.2
- ROCK1 (Rho associated coiled-coil containing protein kinase 1): inhibitor; biochemical pActivity 6.85; cellular pActivity 6.34
- PKN2 (protein kinase N2): inhibitor; biochemical pActivity 7.15; cellular pActivity 6.22
- KCNH2 (potassium voltage-gated channel subfamily H member 2): biochemical pActivity 4.1
